GO term: positive regulation of stem cell population maintenance
Species: Bos taurus
Database: Gene Ontology annotations
Description: Any process that activates or increases the frequency, rate or extent of stem cell population maintenance.
Identifier: GO:1902459
Synonyms: up regulation of stem cell maintenance; up-regulation of stem cell maintenance; upregulation of stem cell maintenance
Parent terms: is a positive regulation of developmental process; is a positive regulation of multicellular organismal process; is a regulation of stem cell population maintenance
Regulates: positively regulates stem cell population maintenance
Child terms with annotated genes: positive regulation of somatic stem cell population maintenance (1)
Aspect: biological process
Evidence codes: IEA electronic annotation

Genes annotated directly (3):
- BCLAF3 (BCLAF1 and THRAP3 family member 3): involved in, IEA
- PRDM14 (PR/SET domain 14): involved in, IEA
- SIRT6 (sirtuin 6): involved in, IEA

Further genes annotated to more specific terms (1):
- TP63 (tumor protein p63)
